Organism: Arabidopsis thaliana
Source: UniBind robust binding sites (part 3 of 3)
Method: ChIP-seq peaks with a well-placed motif match, within 1000 bases of a transcription start site

Genes with a site, most supported first, continued:
AT5G59020, AT5G59080, AT5G59140, RABA2D, UXS3, AT5G59350, AT5G59480, AT5G59490, AT5G59500, AT5G59540, UGT76E2, AT5G59610, VIP2, AT5G59732, ULI3, AT5G59960, TMO6, RIP5, AT5G60215, ALP, AT5G08965, AT5G08970, ABCG28, AT5G60750, AT5G60760,
AT5G60800, AT5G60840, OBP4, AT5G61190, AT5G61240, GUS1, AT5G61260, AT5G61290, AT5G61330, TOC1, AT5G61412, MYB28, AT5G61520, AT5G61530, AT5G61560, AT5G61570, CNX1, APC1, AT5G61820, AT5G61830, ML1, AT5G61970, AT5G09045, ARF2, SLK2,
BAG2, GT18, AT5G09055, AT5G09060, ALDH12A1, UBC3, AT5G62550, AT5G62570, AT5G62573, AT5G62710, AT5G62760, AT5G62770, AT5G62865, AT5G62900, HCA2, AT5G63260, AT5G63370, AT5G63410, GSA1, FLS3, SNRK2.5, PDF2.5, ARI15, DGK2, UVR8,
AT5G63940, RGLG3, SAL1, AT5G64170, AT5G64180, AT5G64320, SAC51, EIP9, BETA-UP, AT5G64395, AT5G64400, AT5G64572, AT5G64590, AT5G64650, PROPEP3, ANNAT2, AT5G09295, BST1, AGP7, HB25, GRF8, AT5G65440, AT5G09385, AT5G65480, AT5G65575,
AT5G65580, AT5G65613, AT5G65615, AT5G65620, WAVH2, BAM1, AT5G09455, ATBCAT-5, AT5G09505, PSK5, ACR1, AT5G65910, CHY1, AT5G65950, AT5G65990, ATGRIP, STR16, MIR170, AT5G66050, ARO2, CPK28, AT5G66310, GATA5, AT5G09605, AT5G09615,
AT5G66550, AT5G66560, AT5G09665, AT5G09675, AT5G66670, AT5G66720, AT5G66740, AT5G09705, AT5G66770, AT5G66790, AT5G66800, AT5G09735, AT5G66817, AT5G09785, SNRK2.3, AT5G66910, AT5G66985, RKD3, ABA1, HEC1, AT5G67130, EPS1, AT5G67170, AT5G09845, AT5G67220,
IRX14-L, AT5G67245, CYCD3;2, AT5G09875, CKA1, AT5G67385, AT5G67410, AT5G67455, BT4, AT5G67488, AT5G67550, ARLA1D, AT5G67610, LHY, AT1G01170, AT1G01180, AT1G04013, TBL25, AT1G01440, AT1G01448, AT1G04033, AT1G04067, ARK2, SAM1, MEA,
AT1G02810, SPI, AT1G03220, AT1G03230, AT1G03290, ATDUF1, DBE1, AT1G03660, AT1G04203, XIB, ERF14, CKL13, AT1G04570, YUC3, AT1G04780, AT1G04985, AT1G05310, AT1G05320, UGT75B2, AT1G05670, AT1G04433, AT1G05835, AT1G06002, STO, AT1G06045,
AT1G06148, AT1G06330, AT1G04453, ARA-2, AT1G06420, AT1G06810, MAPKKK13, AT1G07220, AT1G04573, SMO2-1, AT1G07580, AT1G04607, PLL5, AT1G04623, AT1G07728, AT1G07885, APX1, NF-YC10, AT1G07985, U1.5, AT1G08120, THA1, CJD1, PPCK1, AT1G08670,
ZIGA4, H2AXA, AT1G08890, AT1G04677, ERD6, AT1G08950, CAX11, AT1G08985, AT1G09010, BIP3, RBOHB, AT1G09170, AT1G09176, NIMIN-3, AT1G09421, AT1G09440, GLP5, AT1G09920, HEMA2, GSTU18, ERD9, AT1G10490, AT1G04803, AT1G10530, AGD4,
AT1G10990, XTH8, AT1G11550, AT1G11560, AT1G11670, SNOR111, AT1G12015, NRT1.1, AT1G12244, AT1G12510, AT1G12615, AT1G12990, CYP71B7, ORP1D, AT1G13940, WRKY4, AT1G14180, AT1G14345, AT1G14680, AT1G14686, HB32, XTH28, AT1G14770, AT1G14890, AT1G05137,
AT1G15002, AT1G15010, AT1G15015, AT1G15120, AT1G15270, AT1G15280, GLYI4, AT1G15650, CENP-C, NRB4, AT1G15800, AT1G15810, MC8, AT1G16430, AT1G16500, AT1G17345, AT1G17660, AT1G17670, AT1G17680, PGDH, AT1G17970, TRM3, AT1G19110, ARF19, AT1G05477,
DA1, AT1G05493, AT1G05497, RRA3, AT1G19373, AT1G19376, AT1G19380, AT1G19650, AT1G20225, AT1G20230, AT1G20250, VAB3, AT1G20410, AT1G20420, AT1G20823, AT1G05607, TMT1, AT1G20890, MIR5999, AT1G05633, IGMT4, AT1G21580, DD46, SHM6, AT1G22100,
AT1G22160, AT1G05747, AT1G22520, SUC2, GI, AT1G22890, AT1G22900, AT1G22910, ALDH2B7, SPDS1, AT1G24130, LGT9, AT1G25275, MYB116, AT1G25390, AT1G05963, AT1G25570, AT1G05973, AT1G26090, AT1G26208, AT1G26558, AT1G26940, AT1G27090, GUT2, APT1,
SAT32, AT1G06123, AT1G28100, AT1G28135, AT1G28310, AT1G06147, ERF12, UNE1, AT1G06263, AT1G06267, AT1G06273, AT1G06277, AT1G06283, AT1G29460, AT1G29465, AT1G29980, AT1G30020, AT1G30080, AT1G30440, RFNR2, AT1G30515, WRKY14, AT1G06373, KUF1, AT1G06443,
AT1G06447, AT1G31710, AT1G31850, XLG3, CSLD6, TOM2A, NRT1.5, AT1G32690, AT1G06607, AT1G33110, AT1G33170, AT1G33610, AT1G33780, EPF2, AT1G34320, AT1G35150, GF14 PHI, ACC1, AT1G36940, AT1G42440, BZIP60, RAP2.6, AT1G43690, AT1G43900, AT1G45000,
AT1G07293, AT1G45163, AT1G45248, AT1G47530, AT1G47740, GCR1, AT1G07487, AT1G48450, AT1G48460, AT1G48870, AT1G49000, AT1G49032, BBX17, AT1G49210, RTV1, AT1G49520, ICK5, AT1G49750, AT1G07593, AT1G50160, SIRB, AT1G07707, AT1G52270, AT1G07803, AT1G52330,
AT1G52342, AT1G52350, AT1G52360, AT1G52420, AT1G52615, AT1G52620, NAM, AT1G07843, NAC019, AT1G53163, TTL1, TLP7, AT1G07877, AT1G53440, SRF6, PME1, AT1G54010, AT1G07947, CID3, BRX-LIKE3, AT1G54730, AT1G54740, AT1G54773, AT1G54775, AT1G55000,
FRUCT5, AT1G55360, AT1G08057, LAS, AT1G08093, AT1G08097, AT1G56233, AT1G56300, AT1G56540, AT1G08237, AT1G08257, CW9, BPEp, AT1G59880, AT1G08293, AT1G60160, PUB19, BGLU6, AT1G60610, RPAC43, AT1G61165, AT1G61170, AT1G61180, AT1G62030, AT1G62190,
PTR6, WRKY6, LRX2, AT1G62480, FMO GS-OX4, KAS III, AT1G62790, AT1G08567, AT1G62820, AT1G63130, AT1G08603, AT1G63140, UGE3, IMP4, AT1G63790, AT1G63850, AT1G63860, MDAR6, NAC027, AT1G64235, AT1G64455, G-TMT, CDI, AGL23, YSL7,
AT1G65900, AT1G66250, AT1G08823, AT1G08827, AT1G66530, AT1G66810, AT1G08867, AT1G66930, DIN9, AT1G67300, AT1G67410, AT1G67510, SUFE2, TSM1, PIS1, MAP70-1, AT1G68070, AT1G68140, BBX27, AT1G68250, AT1G68400, AT1G68585, AT1G09007, AT1G68860, AT1G68862,
AT1G69080, AT1G69085, AT1G69170, CRC, PDCB4, WRKY57, CM3, AT1G70150, MMP, AT1G70185, AT1G70190, AT1G70590, AT1G71710, dNK, TFIIIA, PSY1R, AT1G09327, AT1G72600, GER1, AT1G72620, AT1G72700, AT1G72780, AT1G72880, AT1G72890, AT1G73120,
AT1G73130, AT1G73170, AT1G09387, MKK9, AT1G73600, FUT3, GASA6, EDS16, AT1G74910, FAB1, AT1G75360, bZIP44, AT1G75510, AT1G75760, AT1G75770, ARAC5, AT1G09593, AT1G09597, AT1G76065, AT1G76070, AT1G76140, AT1G76170, AT1G09613, AT1G76460, AT1G76465,
AT1G76480, AT1G76600, AT1G09653, AT1G76728, AT1G09693, AT1G09733, NAC032, AT1G77460, AT1G77525, AT1G77780, UNE2, AT1G78200, AT1G78210, AT1G09807, AT1G78310, NADK3, AT1G79030, AT1G79485, AT1G79510, AT1G79520, AT1G79529, AT1G09907, WRI4, AT1G80180, AT1G80450,
AT1G80470, AT1G80550, AT1G80555, IMD2, AT1G80690, AT1G80700, PDE318, FDM5, WRKY40, PIN4, AT2G01422, MPK17, AT2G01610, MEE11, AT2G01630, AT2G01640, AT2G01667, AT2G01755, RR14, AT2G02170, AT2G02680, AT2G02780, AT2G02970, OTP85, AT2G03130,
AT2G03350, AT2G03370, AT2G03380, AT2G03690, AT2G03700, AT2G04555, PI4K GAMMA 7, AT2G04080, AT2G04520, CPZ, AT2G05590, AT2G05920, AT2G06025, AT2G05085, MGDC, AT2G05695, AT2G12400, SERK4, AT2G14850, KCS8, AT2G15760, SQN, AT2G06595, KCS9, AT2G16405,
ROC3, AT2G16660, AT2G16860, AT2G16980, Kin3, AT2G17295, AKR2B, HMGB4, cPT1, AT2G17680, STY8, PAP11, AT2G18360, AT2G18370, GUT15, TPS11, HMA4, AT2G19160, AT2G19180, AT2G19660, AT2G19796, AT2G20010, AT2G20142, CLASP, LCR60,
AT2G07285, AAS, GRP2B, AT2G21120, XCT, AT2G07385, AT2G21220, SFH3, AT2G21550, MEE3, AT2G21860, SKIP6, AT2G21960, AT2G22070, PLAT2, AT2G22180, AT2G22200, AT2G22340, HB6, AT2G22440, NAI1, AT2G23100, AT2G23110, AT2G23120, MES3,
AT2G07940, RTNLB13, AT2G23700, AT2G24625, AT2G24780, COL3, MIR156a, RR12, CCP3, AT2G25250, LCR14, AT2G25690, AT2G25730, AT2G25760, AT2G25800, ELF3, AT2G25964, emb1345, AT2G26230, AGL33, ER, AT2G26340, WEB1, KT1, AT2G08150,
AT2G08155, AT2G08160, AGO4, EIL1, NLP1, AT2G27460, SCPL51, MIR5021, AT2G28090, FUC1, AT2G08245, AT2G08255, NCRK, AT2G28450, AT2G28460, AT2G28870, PLL4, PK1B, PUM3, C4H, CYS2, AT2G31981, GLR5, AXL, AT2G32550,
AT2G08535, RLP22, ZFN2, HSP60-2, AT2G33220, AT2G33350, AT2G08590, AT2G33793, AT2G08645, AT2G34050, AT2G34060, AT2G34200, LHB1B2, LHB1B1, JAZ7, ABCC2, AT2G35070, AT2G08725, AT2G35382, AT2G35384, AT2G35387, FEI2, MOR1, AT2G35640, PGSIP7,
scpl26, AT2G35790, E2F3, HRD, AT2G36690, GAMMA-TIP, MAT3, AT2G37030, PAL1, AT2G37125, AT2G08860, TTG2, AT2G37670, RLK, TBL15, ZFP10, AT2G37750, AKR4C8, AT2G37960, AT2G08915, SOUL-1, DET2, AT2G08920, PHT4;2, AUX1,
AT2G38370, AT2G38500, AT2G08990, ATATH8, MLO12, AT2G39210, AT2G39360, AT2G39650, RCA, TOPP4, AT2G39865, AT2G39980, AT2G09095, ATH9, AT2G40110, AT2G40400, AtCaN2, EXPA8, AT2G40715, AT2G40720, AT2G09185, BZIP17, MYBC1, BHLH100, AT2G41342,
AUG1, AT2G09305, VLN2, AT2G41830, AT2G42060, FBH4, AT2G42290, AT2G42300, AT2G42350, AT2G42450, GRF9, PP5.2, ML2, AT2G42900, AT2G42910, AT2G09415, AT2G09460, AT2G09465, AT2G43375, AT2G43386, AT2G43530, AT2G43535, AT2G43550, AT2G43590, AT2G43620,
AT2G43630, AT2G43690, LSM6B, AT2G43890, AT2G44060, AT2G09510, AT2G44090, GDI1, ATCS, BGLU17, AT2G44500, AT2G44510, CKB4, ARAC9, TPK2, ARABIDILLO-1, HB4, SAUR36, GAE4, BEN1, AT2G45590, SAP18, AGL6, AT2G09655, CPFTSY,
TRM13, AT2G46160, AGP16, WRKY46, CPC, AT2G09740, RS31a, HB-7, KCS13, CYP709B1, MIR408, SPL1, AT2G47680, AT2G47690, MUB1, PTB1, CYP38, AT3G01516, AGP11, AT3G01740, AT3G01055, AT3G01820, AT3G01830, AT3G01890, SRG3,
KUP3, scpl25, AT3G02290, RAD23C, AT3G01145, AT3G01155, AT3G02840, AT3G03210, AT3G03240, CS26, BGLU25, AT3G03773, AT3G04443, AT3G04450, THA2, AT3G04525, PPCK2, AT3G04590, AT3G04600, AT3G04640, AT3G04650, WRKY39, NEK2, RAD9, PLDP2,
AT3G05900, AT3G05920, GLP8, LACS6, AT3G05975, AT3G06125, PPR2, AT3G06590, AT3G06660, AT3G06670, AT3G06680, BRCC36B, AT3G06840, AT3G06868, AT3G06880, AT3G06890, AT3G06895, U4.2, LCR43, AT3G07340, AT3G07890, AT3G07900, PLC2, AT3G08520, ATSIK,
LHCB4.2, BSK9, AT3G09250, AT3G09580, AT3G09585, AT3G09590, LOG2, MDHAR, TAF12, AT3G10320, AT3G10330, NAC053, VPS60.1, DREB2B, LBD21, AT3G11210, AT3G11280, AT3G11285, UGT76B1, PP2CA, AT3G11420, AT3G02435, AT3G02445, SPY, AT3G11690,
AT3G11720, AT3G12100, ACT11, EML1, FLR1, SCPL15, TGA6, AT3G12510, AT3G12930, AT3G13030, GIP1, AT3G13223, AT3G13224, VCS, AT3G13310, AT3G13340, MYB5, AT3G13590, AT3G13600, EIF4A1, AT3G13930, ATBRXL2, AT3G14250, AT3G14410, GOX2,
NTMC2T6.2, AT3G14595, AT3G14750, AT3G14760, AT3G14830, TBL41, AT3G14920, ROS4, DJ1A, mMDH2, AT3G15470, AT3G15520, AT3G15530, PLDALPHA1, ROD1, AT3G15890, DELTA-TIP, PAB6, NSP4, AT3G16712, ATL2, AT3G16780, AT3G17130, AT3G17140, NPSN13,
HYH, AT3G17740, AT3G17750, AT3G17920, MPK9, AT3G03725, AT3G03735, AT3G18773, AT3G18930, AT3G18950, AT3G03795, POK2, LOH2, AT3G19274, AT3G19360, PUT5, AT3G19560, ZF2, BUB3.1, AT3G19850, AT3G19950, PYRB, AT3G20340, AT3G20640, AT3G20650,
AT3G20655, AT3G21140, AT3G21770, AT3G22070, AT3G22180, AT3G22540, CML11, ARFC1, PKP-ALPHA, AT3G22970, LCR42, AT3G04405, AT3G23170, AT3G23175, AT3G23180, AT3G23255, FAO3, AT3G04475, AT3G04495, AT3G23540, AT3G04565, AT3G04575, RTFL13, DVL21, AT3G04595,
GAE6, AT3G23910, GR1, AT3G24450, AT3G24517, AT3G25410, CYP71B26, AT3G05055, ARO4, ICE1, AT3G26750, PES2, AT3G26880, DRB3, AT3G27210, AT3G27520, AT3G28040, UMAMIT45, GATL10, PRE5, MYB30, AT3G28950, UGD2, AT3G30345, ERD5,
AT3G43430, AT3G43520, AT3G43850, AT3G44590, ADT4, AT3G44850, scpl48, DOF6, AT3G45730, AT3G07395, AT3G46320, UXS5, RPP13, AT3G07435, AT3G46540, AT3G47010, AT3G47020, PLC9, AT3G07675, AT3G47530, AT3G47630, PYE, ABCA4, AT3G48187, AT3G48390,
NPC6, AT3G49115, NAC062, AT3G49540, AT3G49668, BAM2, PSK4, AT3G49790, AT3G49820, AT3G49830, AT3G49880, AT3G49930, CYCD3;3, AT3G50120, AT3G50123, AT3G50290, AT3G50350, CEN2, HR3, HR4, CRK, AT3G50685, UGT72E1, AT3G08155, AT3G50780,
AT3G51660, AT3G08230, AT3G52105, IQD3, OFP18, ACA1, AT3G52870, KIPK, AT3G52920, AT3G53100, LOS4, AT3G08330, UGT73D1, NF-YB10, AT3G53342, AT3G08345, Fes1B, AT3G53830, SIGC, AT3G54000, PAS1, AT3G54390, SRS6, SETH3, AT3G08420,
ZR3, AT3G55430, AT3G08515, AT3G55520, AT3G55720, PROT2, AT3G55820, EPC1, SZF1, AT3G56160, CAN, UMAMIT10, AT3G56930, AT3G57030, AT3G57400, LPAT2, SCE1, AT3G57890, AT3G58060, AT3G09095, BZIP61, ABCC10, AT3G59350, UTR6, GCN2,
AT3G59580, AT3G59870, MIR827, AT3G09265, AT3G59940, BGLU16, DIN2, DL1E, AT3G60200, CKB3, AT3G60260, AT3G60380, HAT3, AT3G60490, AT3G09465, CYCP3;2, AT3G60690, GAUT1, AT3G61545, AT3G61550, AT3G61690, AT3G09695, AT3G61700, AT3G61920, AT3G61950,
AT3G61980, AT3G62080, IAA30, ABCB21, AT3G62630, BGLU8, AT3G09875, AUD1, EDL3, AT3G63070, AT3G09905, CSP41A, MIRO2, AT3G09945, AT3G63240, TRM5, AT3G63445, AT4G00200, AT4G00290, AT4G00295, AT4G03585, AT4G03595, GPAT8, AT4G00955, CNGC13,
AT4G01210, AT4G01335, AT4G01580, AT4G01610, SAM-2, AT4G01920, NFU1, AT4G02005, AT4G02010, AT4G03140, XTH9, TPC1, AT4G03820, RLP46, ATPC1, AT4G04965, RFNR1, AT4G05400, AT4G07390, AT4G08039, ACS11, AT4G08250, MAPKKK9, CRY1, APRL6,
AT4G09560, AT4G10030, AT4G10080, AT4G10320, AT4G10360, BTI2, AT4G05865, AT4G05870, RHA1A, AT4G11810, AT4G11990, AT4G12000, AT4G12065, CYP706A4, CYP706A7, SKU5, UPL5, AT4G12690, FLA2, AT4G12731, AT4G06000, AT4G13130, AT4G14490, AT4G14500, AT4G06200,
IAA1, AT4G06205, emb2739, AT4G14720, KMS1, AT4G15070, AT4G15120, CCT2, ABCG42, CYP702A6, IAGLU, MO1, AT4G16150, AT4G16180, AT4G16190, AT4G16450, AT4G16490, AT4G16750, ACX1, AT4G16983, RLM3, AT4G17350, HAT1, GATA26, AT4G06755,
AT4G17860, AGD8, AT4G17900, IP5PII, AT4G18340, AT4G18380, AT4G18670, AT4G18720, EDR2, NPR4, AT4G06920, EMB1895, AAH, GSO1, AT4G20735, RP1, B70, AT4G21570, AT4G21740, MSRB9, APG8A, PUX3, AT4G22160, KT2/3, AT4G22212,
AT4G22233, TPPG, MYB85, AT4G22820, AGL19, AT4G23050, RBL7, AT4G07125, SP1L5, AT4G23680, DIR6, VAG2, AT4G23820, AT4G23840, NLP7, AT4G07230, AT4G07235, AT4G07250, WRKY7, AT4G24290, NBR1, AT4G24760, AT4G25020, AT4G07345, AT4G25160,
AT4G25170, AT4G07385, CBF2, AT4G07395, DREB1A, CBF1, RS40, AT4G25690, AT4G25770, AT4G25780, AT4G25830, NFU3, CIL, PIRL8, AT4G26650, VTC2, AT4G27250, AT4G27300, AT4G07805, AT4G07815, CIP7, AT4G07895, OPT6, AT4G27810, AT4G27870,
CRF4, AT4G28240, HAE, AT4G28570, XIH, GrxC5, AIM1, OZF2, AT4G29260, AT4G08195, AT4G29690, AT4G29930, AT4G30060, HA2, RUXF, AT4G30240, QWRF8, AT4G08355, AT4G30790, FAD6, SIP3, AT4G30993, AT4G31810, AT4G31890, RR10,
AT4G32105, AT4G32240, AT4G32340, AT4G32470, AT4G32475, TIFY8, AT4G32610, AT4G32620, AT4G33110, AT4G33130, AT4G33140, AT4G08785, ADR1-L1, AT4G33310, AT4G33467, AT4G08805, AT4G33640, AT4G33905, OST1, AT4G33960, AT4G08865, PAB2, SK11, AT4G34220, AT4G08955,
GBF6, BLH6, GATA3, ADC2, AT4G34790, AT4G34810, GLUR2, AT4G09145, TMT2, RHA3B, AT4G09175, AT4G09195, CST, AT4G35690, AT4G35750, AT4G36000, AT4G36140, AT4G36150, AT4G36230, AT4G36245, BGAL3, AT4G36370, AT4G09315, AT4G09325, LCB1,
AT4G36590, AT4G36600, AT4G09375, GBF1, BEH2, AT4G36791, AT4G36795, HSF4, ACD2, AT4G37180, AT4G37240, AT4G37435, AT4G37440, AT4G09535, AT4G37660, AT4G09555, NAGS2, AT4G37895, EXPA20, AT4G09705, STY46, VAB2, AT4G38810, AT4G38840, SAUR15,
SHL1, AT4G39130, APL3, AT4G39404, AGT2, AT4G39820, AT4G39830, AT4G40063, AT4G40065, AT4G40070, AT4G40080, AT5G01170, AT5G01215, AT5G00750, AT5G00755, AT5G01542, OHP, Fes1C, AT5G02220, AT5G02540, AT5G02550, HTA12, IMPA-9, LPPgamma, EIN2,
AtCDC48C, AT5G03345, AT5G03420, AT5G03430, RABC2A, EXO70A1, ATCSLA09, IQD12, GYRB2, WCRKC2, NAMT1, AT5G04520, MTM2, AT5G05090, PYL5, AT5G05450, PAI2, AT5G01115, AT5G05800, ATL43, AT5G05830, AT5G05890, MYB33, AT5G06330, NUDX27,
AT5G06440, AT5G06520, AT5G06660, AT5G06670, SPC98, WCRKC1, LEA4-5, ST2A, AT5G07030, ERL2, AT5G01385, ML4, AT5G07315, APC3, AT5G07790, AT5G07820, BIM1, AT5G08200, AT5G08440, ATAF2, AT5G09620, AT5G09670, PROPEP4, AT5G10040, AT5G10050,
KAC1, AT5G10530, AT5G10560, AT5G10965, AT5G11020, HY5, AT5G11460, EMF1, EMB3135, AT5G11970, AT5G11975, AT5G12340, AT5G12930, AT5G12950, EXO70C1, PBS1, AT5G01985, AT5G01995, AT5G02015, AT5G13240, AT5G02075, IQD11, SULTR4;1, AT5G13760, TBP1,
AT5G13920, TT4, AT5G14035, RGLG2, AT5G02265, SK13, AT5G15040, AT5G15190, HB30, AT5G02345, AT5G15220, AT5G15500, AT5G15510, LNG1, AT5G15581, SP1L4, AT5G15700, AT5G15710, AT5G15750, PCME, AT5G16220, AT5G16340, AT5G16730, AT5G17070, CAX7,
DAR4, AT5G17900, AT5G17910, ATMS1, ANAC087, AT5G02885, SIP1;2, NAC088, AT5G18310, AT5G18470, LUL3, AT5G19090, AT5G02945, AT5G02955, AT5G03035, AT5G19250, AT5G03075, AT5G19340, AT5G19570, AT5G19930, AT5G19940, AT5G20030, AT5G20050, AT5G03205, AT5G20885,
MIR1888a, AT5G21100, AT5G21105, RHF2A, AT5G03395, FAR1, alpha-ADR, AT5G22785, AT5G22780, AT5G22875, AT5G22890, AT5G03615, HMGB6, PDR2, AT5G23650, AT5G23710, PHS1, AT5G23760, TUB8, AT5G03685, AT5G24080, AT5G24430, COL4, AT5G03955, CID6,
AT5G25757, PEX4, tny, AT5G04125, GATA12, AT5G26790, AT5G27238, AT5G27440, MK, RECQSIM, AT5G28150, AT5G28300, AT5G28400, AN3, GME, AT5G35200, AT5G35570, HK2, CYP716A2, AT5G36200, DEG10, AT5G05475, AT5G37440, GORK, AT5G37710,
AT5G37715, SOS4, AT5G38100, AT5G38130, AT5G38210, RBCS3B, AT5G39010, AT5G39020, AT5G39080, AT5G39380, AT5G39530, AT5G39580, AT5G39590, AT5G40140, AT5G40153, UMAMIT40, AT5G40250, CRK42, AT5G06075, AT5G40540, AT5G40645, SDH2-2, AT5G40700, AT5G40710, SYN2,
UK/UPRT1, MIR5659, AT5G40945, RPL27, AT5G41460, AT5G41470, CIP1, RGTA2, AT5G41890, AT5G42200, AT5G42360, AT5G42410, U2AF35B, AT5G42825, AT5G06405, PAH2, SCP2, AT5G42895, DCI1, AT5G43400, AT5G43401, ETFBETA, AT5G06505, AT5G06515, AT5G43440,
AT5G43620, AT5G43670, AT5G43790, AT5G43830, HSFA6A, ARD4, AT5G44250, AT5G06565, RING1A, AT5G44283, AT5G44286, AT5G44470, AT5G44520, AT5G44580, AT5G44585, RAN1, RHA1, AT5G45410, AT5G45670, MEE62, CIPK20, AT5G45960, PTR3, AT5G46325, KCO2,
AT5G46550, AT5G46560, AT5G46595, AT5G46620, AT5G46630, bHLH071, AT5G46710, MIR160c, AT5G46850, AT5G47030, AT5G06935, AT5G06945, AT5G47330, PGLP2, FPS1, PAT1, AT5G48175, AT5G48200, ACAT2, AT5G48490, XRI1, AT5G48790, AT5G07285, CB5-D, AT5G49200,
AT5G49210, AT5G49440, AT5G49525, AT5G49540, BLOS2, PNG1, AAP6, AT5G50230, PIMT2, AT5G50340, AT5G50345, HVA22E, AT5G50740, AT5G50860, SDHAF2, ACD5, AT5G07785, AT5G51740, AT5G51780, GA20OX2, AT5G51840, MBD13, MSBP1, LTI78, AT5G52420,
AT5G52882, AT5G07925, AT5G53020, SPDS3, CNGC1, AGP22, AT5G53380, FOP1, AT5G53410, AT5G53420, AT5G53487, AT5G53500, AT5G53780, AT5G53900, AT5G08085, U5.11, MAMI, CNGC4, MRE11, LHCB3, ATM2, AT5G54300, FQR1, AT5G08215, MIR2938,
AT5G08265, AT5G54780, TRN1, AT5G55600, AT5G55610, Hsp81.4, HSP81-3, ARP8, AT5G56190, MKK6, AT5G56590, BGAL4, AT5G56880, AT5G57000, AT5G57060, AT5G57340, AIL5, AT5G57480, AT5G57510, XBAT32, CER3, MIR8167e, AT5G57830, MPS1, LRL3,
AT5G58020, AT5G58200, WNK4, AT5G58375, ROC7, AT5G58930, CRCK1, AT5G58950, AT5G08890, BSK5, COPT3, AT5G59050, AT5G59130, TOPP2, LTP3, MYB59, AT5G08945, AT5G59930, LecRK-I.9, AT5G60370, REV, NRT2.3, AT5G08975, COB, TCP5,
AT5G61120, PDCB1, AT5G61140, AT5G61170, AT5G61200, AT5G61340, ACHT5, AT5G09000, AT5G09005, AT5G61445, AT5G09020, BON1, IQD23, CDF1, MYB96, AT5G62610, AT5G62620, TUB3, AT5G09090, AT5G63120, AT5G63130, AT5G63145, AT5G63150, AT5G63180, AT5G63375,
AT5G09170, FLS5, AT5G63990, AGP1, AT5G64430, FAAH, AT5G64460, TBL12, XYL4, WRKY51, DPE1, AT5G64980, AT5G65100, TPPJ, SDH2-3, TGA1, AT5G65400, AT5G65470, AT5G65687, AT5G66080, AT5G66090, AT5G66260, AT5G66420, MAN7, AT5G66595,
AT5G66675, AT5G66950, AT5G67000, AT5G67140, AT5G67200, SKIP2, AT5G67290, AT5G67510, APK4

Transcription factor: ATHB-5 (homeobox protein 5)
